# cerebellar molecular layer morphogenesis (GO:0021687)

Organism: Mus musculus
Source: miEAA, GO Annotations indirect mature

microRNAs (7):
- mmu-miR-298-5p
- mmu-miR-3076-3p
- mmu-miR-340-5p
- mmu-miR-666-3p
- mmu-miR-669f-3p
- mmu-miR-709
- mmu-miR-7b-5p
